Gene set: A431 Mitochondria Unclassified 30609389
Species: Homo sapiens
Database: Enrichr library SubCell BarCode
Set type: proteins located in a subcellular compartment
Resource: http://www.subcellbarcode.org/

Genes (113):
- UQCR10 (ubiquinol-cytochrome c reductase, complex III subunit X)
- TSLIG3A (tRNA splicing ligase complex subunit 3A)
- EPN2 (epsin 2)
- PTPRK (protein tyrosine phosphatase receptor type K)
- MGST3 (microsomal glutathione S-transferase 3)
- DISP1 (dispatched RND transporter family member 1)
- TDRKH (tudor and KH domain containing)
- TIMM44 (translocase of inner mitochondrial membrane 44)
- MAIP1 (matrix AAA peptidase interacting protein 1)
- GTPBP6 (GTP binding protein 6)
- ARHGEF26 (Rho guanine nucleotide exchange factor 26)
- COQ8B (coenzyme Q8B)
- DLG1 (discs large MAGUK scaffold protein 1)
- RELL1 (RELT like 1)
- TIMM50 (translocase of inner mitochondrial membrane 50)
- ETFDH (electron transfer flavoprotein dehydrogenase)
- ADCK1 (aarF domain containing kinase 1)
- C1orf226 (chromosome 1 open reading frame 226)
- PLVAP (plasmalemma vesicle associated protein)
- PLEKHA4 (pleckstrin homology domain containing A4)
- NDUFA5 (NADH:ubiquinone oxidoreductase subunit A5)
- TULP2 (TUB like protein 2)
- DNAJC28 (DnaJ heat shock protein family (Hsp40) member C28)
- PLCD1 (phospholipase C delta 1)
- TMEM70 (transmembrane protein 70)
- COX10 (cytochrome c oxidase assembly factor heme A:farnesyltransferase COX10)
- SLC25A22 (solute carrier family 25 member 22)
- DTNB (dystrobrevin beta)
- FGF2 (fibroblast growth factor 2)
- COX14 (cytochrome c oxidase assembly factor COX14)
- SLC25A5 (solute carrier family 25 member 5)
- ZNF638 (zinc finger protein 638)
- TIMM22 (translocase of inner mitochondrial membrane 22)
- KRCC1 (lysine rich coiled-coil 1)
- COQ9 (coenzyme Q9)
- NDUFAF3 (NADH:ubiquinone oxidoreductase complex assembly factor 3)
- COQ8A (coenzyme Q8A)
- TMEM186 (transmembrane protein 186)
- MTARC1 (mitochondrial amidoxime reducing component 1)
- UBASH3B (ubiquitin associated and SH3 domain containing B)
- UQCRQ (ubiquinol-cytochrome c reductase complex III subunit VII)
- ATAD1 (ATPase family AAA domain containing 1)
- BOLA3 (bolA family member 3)
- PALM3 (paralemmin 3)
- OCIAD2 (OCIA domain containing 2)
- CARD19 (caspase recruitment domain family member 19)
- CCDC34 (coiled-coil domain containing 34)
- NLRX1 (NLR family member X1)
- VWA8 (von Willebrand factor A domain containing 8)
- OXNAD1 (oxidoreductase NAD binding domain containing 1)
- MARCHF5 (membrane associated ring-CH-type finger 5)
- PLEKHA6 (pleckstrin homology domain containing A6)
- MRPS12 (mitochondrial ribosomal protein S12)
- COX15 (cytochrome c oxidase assembly factor COX15)
- CELSR2 (cadherin EGF LAG seven-pass G-type receptor 2)
- FASTKD1 (FASTK mitochondrial RNA regulator 1)
- BSG (basigin (Ok blood group))
- PRPF38B (pre-mRNA processing factor 38B)
- MRPL14 (mitochondrial ribosomal protein L14)
- UTRN (utrophin)
- GK (glycerol kinase)
- VGLL1 (vestigial like family member 1)
- MCU (mitochondrial calcium uniporter)
- AKAP5 (A-kinase anchoring protein 5)
- CD40 (CD40 molecule)
- SLC3A2 (solute carrier family 3 member 2)
- TAMM41 (TAM41 mitochondrial translocator assembly and maintenance homolog)
- KIDINS220 (kinase D interacting substrate 220)
- NR2C2 (nuclear receptor subfamily 2 group C member 2)
- PARS2 (prolyl-tRNA synthetase 2, mitochondrial)
- CYC1 (cytochrome c1)
- TNFRSF14 (TNF receptor superfamily member 14)
- RSRC2 (arginine and serine rich coiled-coil 2)
- CPT2 (carnitine palmitoyltransferase 2)
- NHS (NHS actin remodeling regulator)
- SLC25A43 (solute carrier family 25 member 43)
- SCO2 (synthesis of cytochrome C oxidase 2)
- DSP (desmoplakin)
- CASK (calcium/calmodulin dependent serine protein kinase)
- SLC25A24 (solute carrier family 25 member 24)
- MISP (mitotic spindle positioning)
- CLPB (ClpB family mitochondrial disaggregase)
- MPP7 (MAGUK p55 scaffold protein 7)
- COX6B1 (cytochrome c oxidase subunit 6B1)
- MISO1 (mitochondrial inner membrane subdomain organizer 1)
- NME3 (NME/NM23 nucleoside diphosphate kinase 3)
- PNPLA4 (patatin like domain 4, phospholipase and triacylglycerol lipase)
- MAGI1 (membrane associated guanylate kinase, WW and PDZ domain containing 1)
- GATA3 (GATA binding protein 3)
- MCUB (mitochondrial calcium uniporter dominant negative subunit beta)
- PDZD11 (PDZ domain containing 11)
- HADHB (hydroxyacyl-CoA dehydrogenase trifunctional multienzyme complex subunit beta)
- MT-ND3 (mitochondrially encoded NADH dehydrogenase 3)
- NDUFV1 (NADH:ubiquinone oxidoreductase core subunit V1)
- FAM171A2 (family with sequence similarity 171 member A2)
- SMIM20 (small integral membrane protein 20)
- SLC29A1 (solute carrier family 29 member 1 (Augustine blood group))
- CAPRIN1 (cell cycle associated protein 1)
- PTGES2 (prostaglandin E synthase 2)
- CTNNA2 (catenin alpha 2)
- NOS1AP (nitric oxide synthase 1 adaptor protein)
- PPTC7 (protein phosphatase targeting COQ7)
- EPB41 (erythrocyte membrane protein band 4.1)
- EPB41L2 (erythrocyte membrane protein band 4.1 like 2)
- CDH3 (cadherin 3)
- SIPA1L1 (signal induced proliferation associated 1 like 1)
- CADM4 (cell adhesion molecule 4)
- BNIP3L (BCL2 interacting protein 3 like)
- MT-CO3 (mitochondrially encoded cytochrome c oxidase III)
- COQ2 (coenzyme Q2, polyprenyltransferase)
- ATP1A1 (ATPase Na+/K+ transporting subunit alpha 1)
- EPB41L1 (erythrocyte membrane protein band 4.1 like 1)
- NDUFS6 (NADH:ubiquinone oxidoreductase subunit S6)
